Organism: Homo sapiens
Source: Enrichr library GeDiPNet 2023
Set type: genes associated with a disease
Resource: http://gedipnet.bicnirrh.res.in/

Genes (33):
- ADAMTSL1 (ADAMTS like 1)
- ADNP (activity dependent neuroprotector homeobox)
- B3GLCT (beta 3-glucosyltransferase)
- CDCA8 (cell division cycle associated 8)
- DUOX2 (dual oxidase 2)
- FOXE1 (forkhead box E1)
- GATA6 (GATA binding protein 6)
- GLIS3 (GLIS family zinc finger 3)
- GNB1 (G protein subunit beta 1)
- IGSF1 (immunoglobulin superfamily member 1)
- IYD (iodotyrosine deiodinase)
- KDM6A (lysine demethylase 6A)
- KMT2D (lysine methyltransferase 2D)
- MC2R (melanocortin 2 receptor)
- MRAP (melanocortin 2 receptor accessory protein)
- NKX2-1 (NK2 homeobox 1)
- NKX2-5 (NK2 homeobox 5)
- NNT (nicotinamide nucleotide transhydrogenase)
- PAX8 (paired box 8)
- PAX8-AS1 (PAX8 antisense RNA 1)
- PDE4D (phosphodiesterase 4D)
- POU1F1 (POU class 1 homeobox 1)
- PRKAR1A (protein kinase cAMP-dependent type I regulatory subunit alpha)
- STAR (steroidogenic acute regulatory protein)
- TBC1D24 (TBC1 domain family member 24)
- TG (thyroglobulin)
- THRA (thyroid hormone receptor alpha)
- TPO (thyroid peroxidase)
- TRAPPC9 (trafficking protein particle complex subunit 9)
- TSHB (thyroid stimulating hormone subunit beta)
- TSHR (thyroid stimulating hormone receptor)
- TUBB1 (tubulin beta 1 class VI)
- TXNRD2 (thioredoxin reductase 2)

Gene set: Congenital Hypothyroidism
